Gene list: muscle organ morphogenesis (GO:0048644)
Species: Caenorhabditis elegans
Database: WormEnrichr library Coexpression Predicted GO Biological Process 2018
Set type: genes predicted for the term from their co-expression with genes already linked to it

Genes (191):
ldb-1, pry-1, slt-1, zoo-1, let-653, toca-1, unc-22, epg-7, dpy-22, lin-17, B0198.3, elks-1, aat-3, sid-3, unc-82, zfh-2, sup-26, gpb-1, phy-2, pdi-2, dep-1, myrf-1, shn-1, sma-9, let-413,
uig-1, cfi-1, unc-84, mrp-1, epi-1, let-4, lin-14, eps-8, set-16, sup-37, T14G8.3, rgl-1, mab-20, unc-6, nlg-1, tmc-1, deb-1, unc-89, jac-1, madd-2, lrk-1, ZC190.4, nsy-1, sqt-3, syd-2,
hda-4, dys-1, pat-4, mig-10, pha-4, unc-33, col-76, nab-1, unc-44, nid-1, vab-19, plx-2, clec-78, jmjd-3.1, vab-10, unc-83, acy-3, ttx-1, dpyd-1, dpy-18, gap-2, uggt-1, F47G4.4, F26A10.2, myo-3,
puf-9, tln-1, cdh-3, lin-66, peb-1, hrpa-2, rpm-1, sax-3, ftt-2, dnj-7, R03E9.2, ver-3, asd-2, lin-59, col-99, pat-12, dpy-27, ptrn-1, src-2, spc-1, egl-19, grdn-1, cwn-1, C14B9.2, hlb-1,
lin-10, tub-2, pat-2, lin-12, stau-1, egl-46, zag-1, gck-4, F43B10.1, crb-1, dgn-1, let-805, unc-112, syg-2, ten-1, jmjc-1, nep-2, unc-68, abl-1, R09E10.5, sec-16A.2, daf-3, dlg-1, ptp-3, coh-1,
ced-11, eef-1A.2, hsp-3, lam-1, frm-3, unc-73, unc-70, dpy-23, let-268, egl-30, tsp-14, rrc-1, cgef-1, jph-1, emb-9, sdn-1, syg-1, tag-343, sca-1, ztf-16, sor-1, T04B8.5, sea-2, apa-2, hbl-1,
dig-1, egl-15, lrp-1, ajm-1, atg-2, lit-1, unc-51, let-2, lrch-1, mig-15, pqn-80, let-19, mig-6, dpy-1, dre-1, ceh-20, ddr-1, gei-4, him-4, cst-2, unc-53, lam-2, alg-2, ebax-1, blmp-1,
alg-1, zfp-1, grh-1, kin-20, bicd-1, acn-1, ptr-1, myrf-2, pxn-2, chd-3, slo-1, nhr-25, cbp-1, vav-1, rho-1, afd-1
